Gene list: PMC2649208__F2
Species: Homo sapiens
Database: Harmonizome dataset PFOCR Pathway Figure Associations 2024
Description: Molecular interaction map displaying the functional interaction of genes in the MEK/ERK output profile with established roles in ERK signaling (Pathway Figure Optical Character Recognition, )
Study: PMC2649208
Link: https://pfocr.wikipathways.org/figures/PMC2649208__F2.html
Set type: pathway
Association: protein-pathway associations extracted from figures in published literature
Measurement: association by literature curation

Genes (17):
DUSP4, GRB2, PLK3, FOS, DUSP6, ETV4, EGR1, SPRED2, IER3, FOSL1, ETV5, CCND1, CBL, ETV1, SPRY4, MYC, SPRY2
